ossification of the posterior longitudinal ligament of spine
Rattus norvegicus, Alliance of Genome Resources disease annotations

A connective tissue disease characterized by ectopic ossification of the posterior longitudinal spinal ligament resulting in spinal cord compression, myelopathy and hyperreflexia.

Identifier: DOID:0060887
Synonyms: OPLL
Parent terms: is a Ossification of Posterior Longitudinal Ligament
Evidence codes: IEA electronic annotation

Associated genes (2):
- Bmp4 (bone morphogenetic protein 4): implicated via orthology, IEA based on BMP4 (Hsa)
- Enpp1 (ectonucleotide pyrophosphatase/phosphodiesterase 1): implicated via orthology, IEA based on ENPP1 (Hsa); IEA based on Enpp1 (Mmu)
